Organism: Homo sapiens
Source: RegNetwork

Targets (29):
EID1, NR1H3, PPARG, NR1I3, HNF4G, G6PC1, PPARD, E2F1, CYP27A1, RARG, ESRRG, DDX20, PTGS2, NR1H2, HNF4A, AR, ESR1, RXRA, CYP8B1, RXRB, RARA, ESRRA, CYP7A1, APOC3, SNW1,
PCK2, ESR2, VDR, NR5A2

Regulator: NR0B2 (nuclear receptor subfamily 0 group B member 2)
